Organism: Homo sapiens
Source: Harmonizome dataset TISSUES Text-mining Tissue Protein Expression Evidence Scores
Set type: tissue
Association: protein-tissue associations from automated text-mining of biomedical literature
Measurement: association by text-mining

Genes (181):
AVP, POMC, GALP, TNNC1, PRL, OXT, CRH, HESX1, PROP1, TRH, NPS, NKX2-1, LHX4, GAL, GHRH, PDYN, CLIC6, MEA1, CHGA, ENO2, POU1F1, PUS1, SYP, UBL5, SST,
GNRH1, SMUG1, KLK11, SCG5, ACP3, PDCL3, NAPSA, TSHB, LACRT, MED23, NPPA, RNASE3, FXYD6, DNAJC5, GFAP, NEIL3, CALCA, BARHL1, STX5, MED28, VAMP3, ALB, STXBP1, COX5A, CPE,
SCGB3A2, LHB, RAB18, SYT3, ACE, LMBR1, TSPYL2, INSL5, PRIMA1, TRIM37, ITGA8, TH, GALR2, C12orf57, NCAM1, LHX3, PTPRS, FOXD3, HSF4, INS, NPY, BCS1L, PAM, CNST, THEM5,
PGRMC1, LRCH4, PANX3, UCN, NOTCH1, AR, MAP2, TSPO, DNPH1, ATXN3, RAB3A, CD4, PRTN3, IGF1, PENK, PLCB4, LEFTY1, PANX2, HAP1, SYT1, ECT2, ADCYAP1, TFF2, FN1, CALB2,
NAPA, KLK3, ADD2, VIP, GRP, THAP1, TFF1, STX1B, CDC42, SSTR1, ATP5PF, CXXC5, PSMB4, RHOD, SHC4, CPLX2, ESR1, SCG2, VAMP1, KRT7, MAP4, AVPR1A, IL1B, SYT2, DDO,
PLVAP, PLA2G1B, MED1, APP, ETV1, AQP5, ITGA2, TSPY1, CXCL8, STATH, ALK, NPR1, NMU, BCHE, OTX2, GUCY2C, AQP4, ELL, RDX, SSTR2, MFGE8, GCG, TF, GIPC1, AVPR1B,
EML4, ACAA1, ADM2, KRT20, CDK11A, IGFBP5, EDN1, OLIG1, TGOLN2, GLRX, SLC6A6, TNC, NPPC, GALR1, PCSK6, MAPT, GHRL, BCAN, SLC32A1, PANX1, NPTXR, PTPN3, HMGB1, PRKAR1A, IL6,
HTR2C, NGFR, RTN4R, DLL4, CNOT2, L1CAM

Set: posterior lobe
The portion of the cerebellum separated from the anterior lobe by the primary fissure and from the flocculonodular lobe by the dorsolateral fissure; it comprises the declive, folium vermis, tuber vermis, pyramid, uvula, simple lobule, inferior and superior semilunar lobules, and tonsils. (BRENDA Tissue and Enzyme Source Ontology, BTO_0000561)
